Gene set: CSNK2A2
Species: Homo sapiens
Database: Harmonizome dataset KEA Substrates of Kinases
Description: casein kinase 2, alpha prime polypeptide.  (NCBI Entrez Gene Database, 1459)
Link: http://www.ncbi.nlm.nih.gov/gene/1459
Set type: kinase
Association: substrate-kinase associations from low-throughput or high-throughput phosphoproteomics data
Measurement: association by data aggregation

Genes (249):
ACACA, ACIN1, ADD1, AKAP12, AKAP8, AKT1S1, ANK2, ANP32A, AP3B2, APEX1, APLP2, AQP4, ARHGAP35, ARHGEF7, ARRB2, ASGR2, ATF1, BAZ1B, BCKDHA, BID, C1R, CAAP1, CABP1, CALM2, CANX,
CASQ2, CAV1, CAV2, CBX3, CCAR2, CCNH, CD5, CDC25B, CDC34, CDC37, CDH1, CDK1, CHD1, CHGA, CHMP3, CLTB, COTL1, CREM, CRYBA4, CSN2, CSNK2B, CST4, CTDP1, CTNNB1, CTR9,
DDIT3, DDX46, DHX16, DIDO1, DKC1, DLGAP4, DPP3, EEF1B2, EGFR, EGR1, EGR2, EIF2B5, EIF2S2, EIF3C, EIF4B, EIF4EBP1, EPS15, ERCC5, ERH, ESR1, ESRRA, F5, FAF1, FBXW7, GAP43,
GATAD2A, GATAD2B, GMFG, GPI, GSE1, GTF2A1, GTF2A1L, GYS1, HDAC1, HDAC2, HDGF, HDLBP, HLTF, HMGA1, HNRNPC, HOXB7, HSF1, HSP90AA1, HSP90AB1, HSPH1, HUWE1, IFI16, IFNAR1, IGFBP1, IGFBP3,
IKBKB, IL16, IRS1, JUN, KCNE1, KCTD16, KDM4B, KIF1C, KIF21A, KLF1, L1CAM, LGALS3, LGTN, LIG1, LMO7, LTB4R, MAP4K4, MAPK3, MAX, MAZ, MC1R, MCM2, MCRS1, MDC1, MDN1,
MEF2C, MFAP1, MIER1, MRE11, MS4A1, MSH6, MYB, MYC, MYCN, MYF5, NACA, NCF1, NEFL, NEFM, NFASC, NFKBIA, NKX3-1, NOP56, NUCLEOLIN, OCLN, OPRM1, OSBP, PA2G4, PACS1, PAXBP1,
PCLO, PDCD5, PEPD, PGR, PHLDB2, PIK3R1, PIN4, PKN2, POLR2F, PPIG, PPP1R1B, PPP1R2, PPP1R8, PPP1R9A, PRKAR2A, PSEN2, PSMA3, PTEN, PTMA, PTPN1, PTPRC, RBM10, RELA, RERE, RFC1,
RFFL, RGS19, RIF1, RNF113A, RNF7, RPLP0, RPLP1, RPLP2, RPS10, RRAD, RRP12, RSL1D1, RTF1, RTN4, SAFB2, SART1, SAT1, SCAF11, SEPTIN8, SERBP1, SHCBP1, SIN3A, SLBP, SLC12A2, SLC18A2,
SLC39A7, SMC3, SNCA, SP1, SPIB, SPP1, SRCIN1, SRPK1, SSB, STATH, STK4, STN1, STON1, STX1A, SYNPO, TAF2, TBK1, TCF7L2, TFIP11, THRA, TJAP1, TMX1, TNF, TOP2A, TP53,
TPM3, TRIO, TRRAP, TYMS, UBA1, UBE2R2, UNC5D, USP10, USP34, UTRN, VAMP4, VDR, VPS72, VTN, WAS, XK, XPC, XRCC1, XRCC4, XRCC5, YTHDC1, ZFX, ZFY, ZRANB2
